Organism: Homo sapiens
Source: Enrichr library Rummagene kinases
Set type: gene sets mined from supplementary tables of open-access papers
Resource: https://rummagene.com/

Genes (77):
GNB1L ALDH3A1 NEK3 NTAN1 TMEM120B PLEKHG6 VSIG10L ZFTRAF1 LDHD NLRP14 PAPSS2 PPP1R10 RAB4A COL18A1 TMEM63B TIMCC SALL1 TMEM120A CRAT ZNF880 RHOC GCKR HNF1A RSAD1 USP21
ZNHIT2 OPN3 TMEM176B NEDD4L SFXN5 ABCC6 SLC17A9 ACSL6 CCDC97 UTP23 PTGR1 ADRA1A FNDC4 PTGFR DIO1 B4GALT2 RNF208 SH3BP5 GATA4 ACTR3B ZNF445 CPLX2 KIFC2 BLCAP SSTR5
ERBB2 ERF DPYS DACT2 TSPAN4 FAAH ATP2B2 SLC7A2 NFIX CCDC106 CLEC16A RNF144B CLDN4 SEPHS2 TSC2 MRPL14 SLC15A1 MGAT4B IL20RA CD7 MARVELD2 ACSS3 CFL2 ONECUT2 RPS6KC1
PLD6 TMEM176A

Set: PMC10349775-432 2022 4445 MOESM1 ESM.pdf-20-ERBB2 ERBB2
Study: PMC10349775
